Organism: Mus musculus
Source: miEAA, miRWalk GO mature

microRNAs (14):
mmu-let-7b-5p, mmu-miR-124-3p, mmu-miR-146a-5p, mmu-miR-15a-5p, mmu-miR-17-5p, mmu-miR-208a-3p, mmu-miR-223-3p, mmu-miR-297a-5p, mmu-miR-301b-3p, mmu-miR-30e-5p, mmu-miR-340-5p, mmu-miR-425-5p, mmu-miR-7b-5p, mmu-miR-9-5p

microRNA set: GO0046966 thyroid hormone receptor binding
